hsa-miR-6810-5p
Homo sapiens, DIANA-TarBase v9

Targets supported by HITS-CLIP (745):
ABCG2, ABTB2, ACACA, ACKR3, ACLY, ACOT8, ACSL3, ACVR1, ADAM11, ADCY9, ADD1, ADD3, ADORA1, AFF3, AFF4, AFTPH, AGAP2, AGFG1, AGK, AGL, AGO2, AGO3, AGO4, AHCY, AHNAK2,
AIF1L, AKAP8L, AKIRIN2, AKT3, ALAD, ALDH18A1, ALDH6A1, AMPD2, ANKLE2, ANKRD10, ANKRD11, ANKRD40, ANKS1B, ANLN, AP2B1, AP5M1, APBB1, APBB2, APEH, APPL2, ARAP2, ARFGEF1, ARHGAP1, ARHGAP11A-SCG5, ARHGAP32,
ARHGAP35, ARHGAP5, ARHGEF17, ARHGEF7, ARID1A, ARMCX3, ARMCX5-GPRASP2, ARNT2, ARPC1A, ARPC5L, ARPP19, ASCC1, ASPA, ATAD1, ATE1, ATF2, ATF4, ATG13, ATG2B, ATG4B, ATL1, ATM, ATOX1, ATP1B2, ATP5PO,
ATP8A2, ATP8B2, ATRN, ATXN2, ATXN2L, ATXN7L1, ATXN7L3, BABAM2, BACE2, BAZ2A, BCAR1, BCL2L2-PABPN1, BICD1, BICRAL, BLTP1, BMERB1, BMF, BMP6, BMP8B, BNIP2, BRD4, BRD8, BRINP1, BTBD3, C11orf87,
CACHD1, CACNA1B, CACNA1C, CADPS, CALCOCO1, CAMSAP3, CAMTA1, CAMTA2, CAP1, CBR1, CBX3, CBX6, CCDC66, CCDC90B, CCDC93, CCNH, CDC27, CDC40, CDH10, CDIP1, CDKL5, CEP57, CFAP36, CHD4, CHST10,
CIAO3, CKMT1A, CLASP2, CLCN4, CLN3, CLPX, CLSTN3, CLTC, CMIP, CNEP1R1, CNOT1, CNOT4, COG1, COG7, COL4A5, COL6A1, COLGALT1, CPLANE1, CPSF1, CRB1, CRB2, CREBBP, CSMD1, CSNK1A1, CSTF2T,
CSTPP1, CTNNA2, CTSD, CYTH2, DAPK1, DBT, DCAF12L2, DDR2, DDX3Y, DET1, DHRS7, DHX30, DHX36, DIS3, DISP2, DLC1, DLG1, DMWD, DNAJB12, DNM1, DOCK9, DPP6, DPYD, DR1, DSTYK,
DYNC1I1, DYNC2I1, EARS2, ECHS1, ECPAS, EDNRA, EGR1, EGR3, EIF1B, EIF3A, EIF3L, EIF4G3, ELMO1, ELMOD1, ELOVL4, ELOVL6, ENOPH1, ENSG00000167807, ENSG00000173867, ENSG00000250644, ENSG00000258881, ENSG00000259164, ENSG00000261147, ENSG00000261832, ENSG00000268614,
ENSG00000283782, ENSG00000284292, ENSG00000285238, ENSG00000285982, ENTPD6, EPAS1, EPB41L2, ERGIC3, ESRRG, ETFDH, ETNK1, ETV3, ETV6, EXOSC1, EXT2, FADS1, FAF1, FAM117B, FAM135B, FAM171B, FAM20A, FAM234B, FAM78B, FARP1, FASN,
FAT3, FBN1, FBXL17, FBXL18, FEM1C, FEZ1, FITM2, FKBP8, FLOT2, FLT1, FN1, FN3K, FNBP1, FNDC3A, FOCAD, FOS, FOXC1, FOXK2, FOXO1, FRY, FSCN1, FUNDC2, GABRB3, GALC, GALNT13,
GARRE1, GAS2L1, GATB, GBF1, GGA2, GGT5, GLG1, GLRB, GLS, GLYR1, GOLGA2, GOLGB1, GOT2, GPI, GPR137C, GPRASP3, GRAMD1B, GRB2, GREB1, GRIN2A, GRINA, GRM3, GRN, GSK3A, GSPT1,
GSTCD, GTPBP1, GUCA1A, GUCA1ANB-GUCA1A, H2AC6, HADHB, HCFC1, HDGFL2, HECA, HECW1, HIPK1, HIVEP3, HLA-DRB5, HMBOX1, HNRNPA0, HOOK1, HSPA13, HSPH1, HTRA1, HUWE1, HYKK, IDH2, IFNGR1, IGF2R, IGFBP3,
ILRUN, INSR, INTS11, IPO7, IRAG1, ITGAV, ITGB8, ITM2C, ITPKC, ITPR2, ITSN1, JAK1, JMJD6, KALRN, KAT2A, KAT2B, KAT6B, KCNC2, KCNC3, KCND3, KCNIP4, KCNJ2, KCNJ6, KCNK4, KCNT2,
KCTD13, KCTD15, KCTD3, KCTD6, KDM5B, KIAA1217, KIF1B, KIF1C, KIF5A, KLHL13, KLHL42, KLHL7, KPNA1, KPNA3, KPNA6, LAS1L, LILRB1, LIMCH1, LMBR1L, LMTK3, LONRF1, LPCAT4, LRP1, LRP1B, LRP4,
LRRC23, LRRC28, LRRC40, LRRC73, LRRN3, LRRTM2, LSR, LTO1, LUC7L, LUZP1, LYSMD1, LYSMD2, LYST, MACO1, MADD, MAG, MAGED2, MALT1, MAN2A2, MAP1A, MAP3K9, MAP7, MAP7D2, MARCHF6, MAT2B,
MATR3, MBTPS1, MDM4, MED19, MEF2A, MEGF10, MEGF8, METTL8, MICAL2, MICOS10-NBL1, MIER2, MLC1, MLLT11, MMS19, MOCS2, MON1A, MON2, MPDU1, MR1, MRPL33, MRPS22, MRPS31, MRPS7, MRTFA, MRTFB,
MSANTD3-TMEFF1, MTCH2, MTFR1L, MXI1, MXRA7, MYCBP2, MYO1D, MYRF, MZT2B, NAA60, NALF1, NARS2, NAV2, NBAS, NBL1, NCAM1, NCOA2, NDRG2, NECAP1, NEFH, NEK9, NELL1, NEO1, NFE2L2, NFIC,
NHS, NIPA2, NMT1, NNT, NOC2L, NOTCH2, NOVA1, NOVA2, NPEPPS, NR3C1, NRCAM, NRIP1, NRP1, NRXN2, NSF, NUAK1, NUDT4B, NUFIP2, NXN, ODAD3, OGFOD2, OSBPL8, OSBPL9, OTUD5, OXR1,
P2RX7, P2RY12, P4HTM, PABPN1, PAN2, PARP14, PATZ1, PCDH9, PCDHGC5, PCNX2, PDCD6IP, PDE12, PDHX, PDK1, PEDS1-UBE2V1, PEX5L, PEX6, PFKFB2, PFKFB3, PFKP, PHF20, PI15, PI4KA, PIANP, PIAS1,
PIAS2, PIEZO2, PIH1D1, PIK3C2B, PIK3CA, PIP4K2A, PITPNB, PLA2R1, PLCD1, PLEC, PLIN2, PLK2, PLPP1, PLPP4, PLXNA2, PNMA2, PNPLA6, POLR2B, PPFIA2, PPP1R3F, PPP1R9B, PPP2R1B, PPP2R2B, PPP2R5D, PPP3CA,
PRDM2, PRELP, PRKACA, PRKCA, PRKCB, PRKDC, PRMT2IP, PRNP, PRPF19, PRPS2, PRRC2B, PRRC2C, PRRX1, PRUNE2, PSAT1, PSMD3, PTBP3, PTCD3, PTK2, PTPN4, PTPN5, PTPRA, PTPRJ, PTPRU, PYGB,
QTMAN, RAB10, RAB14, RAB1B, RAB40C, RABGAP1, RAD50, RAD54L2, RALGPS1, RAN, RAPGEF4, RBBP7, RBM27, RBM27-POU4F3, RBM4B, RBMS2, REPS2, RERE, RFX3, RGS7, RIF1, RIMBP2, RIMS3, RNF128, RNF152,
RNF157, RNF19A, RNF2, ROBO1, RPL12, RPRD1A, RPS6KA2, RPS6KA6, RSBN1, RUNX1T1, RUSC1, RUSF1, SACS, SAMD12, SAP130, SCAF11, SCG5, SCN1B, SCPEP1, SEC24A, SEC61A1, SEC62, SELENOO, SEPT5-GP1BB, SEPTIN5,
SEPTIN6, SERPINE2, SERPINF1, SESTD1, SEZ6L, SEZ6L2, SF3B2, SGCB, SGMS1, SH2D3C, SH3BGRL, SH3KBP1, SHANK1, SIK2, SIRT2, SLAIN2, SLC12A5, SLC1A4, SLC25A22, SLC25A40, SLC35B1, SLC43A3, SLC44A2, SLC45A4, SLC4A3,
SLC60A1, SLC6A17, SLC7A11, SLC9A6, SLITRK3, SMAD3, SMAD9, SNAI1, SNAP47, SNTB2, SORL1, SOS2, SP1, SPATS2L, SPR, SRCIN1, SREK1, SRGAP3, SRPK2, SRRM2, SSBP3, ST7L, ST8SIA5, STAC2, STAG1,
STARD7, STAT5A, STIM2, STK32B, STOML1, STRBP, STT3A, STXBP1, STXBP3, SUN2, SURF2, SV2B, SYN1, SYNGAP1, SYNPO2, SYT1, SYT11, SYT5, SYT6, TACC2, TADA3, TALDO1, TEAD1, TECPR2, TENM1,
TENM3, TENM4, TENT2, TF, THBS1, THOC1, THOC2, THRAP3, THRB, TJP1, TM2D3, TMCC1, TMED4, TMEFF1, TMEM121B, TMEM183A, TMEM35A, TMEM87A, TNFAIP1, TNIK, TNK2, TNKS, TNPO1, TNPO3, TNR,
TNRC18, TOX, TOX4, TRAF6, TRAM1, TRAPPC12, TRIM44, TRIM9, TRIP12, TSC1, TSHZ2, TSR1, TTC17, TUBB4A, TUBB4B, UBASH3B, UBE2D2, UBE2N, UBE2V1, UBE4B, UBN1, UBR4, UNC5A, UNC5C, UNC5D,
USP28, USP33, USP34, USP48, USP5, USP9X, USP9Y, UTP18, UTRN, VCP, VCPIP1, VMA21, VPS11, VPS13B, VPS13C, VPS13D, VPS37C, VPS39, VWF, WDFY3, WDR59, WDTC1, WFS1, WNK1, WRAP73,
XK, XPNPEP3, XPO4, YIPF3, ZBTB21, ZBTB34, ZC3H14, ZCCHC2, ZDHHC9, ZFTA, ZNF189, ZNF202, ZNF281, ZNF292, ZNF382, ZNF532, ZNF608, ZNF609, ZNF639, ZYG11B
